Transcription factor: ZNF891 (zinc finger protein 891)
Species: Homo sapiens
Database: ChEA3 tissue library, retina
Content: genes co-expressed with the factor in samples of this tissue

Co-expressed genes (300):
POLR1HASP, ZNF445, AC024560.3, SFXN2, ZBTB8B, ZNF37BP, ZNF273, CEP43, RP11-484L7.2, ZBTB8A, RP11-308D16.2, CSPG4P12, RP11-111M22.2, B4GALNT2, DRC8, USP15, TIGD1, XKR4, ADAT2, XRCC2, FER, POU5F2, C2orf92, KIN, FLVCR1,
ZNF620, ODF2L, ACSBG1, MTHFD2L, ZC3H8, CCDC90B, SMIM8, RP11-10O17.1, GPALPP1, NEU3, PGBD2, METTL6, TSEN2, TBCK, MDM4, RPS6KA5, SHPRH, ACBD7, INTU, AGO3, DDHD1, PLG, PPIP5K2, ZNF37A, LCN15,
PUS7L, ZBTB25, LIN28A, KANSL1L, RPP14, RP11-551L14.4, SERPINA10, TEX35, ASPA, LRCH3, VPS13B, MCM9, ZNF471, ZNF788P, SPRYD4, RP11-124L9.2, ABHD18, ZNF66, NBPF1, SEPTIN7P2, CLEC2D, DELEC1, ZNF527, GTF2IRD2, S100PBP,
CEP162, BMS1P1, ATP6AP1L, NDUFAF6, HINFP, SLC1A6, TBC1D7, ZNF286B, RBM28, KLRG1, MTERF1, EFHC1, CHRM5, METTL8, EP400P1, GK5, MTCYBP14, F2RL3, SYT15, SLC25A40, ZNF713, FIRRM, PRDM14, RP11-453N18.1, C15orf40,
ESYT3, ZNF431, TCEANC2, TECRL, SYT16, SUCLG2P4, GPR83, LINS1, ZDHHC15, KLF8, AP4S1, PDE3B, THAP6, RTKN2, PAXIP1, SRD5A1, MCPH1, FAM111B, KIAA1328, SLC22A25, NOPCHAP1, ZNF169, TEX10, ASB3, LRIG2,
AC010980.2, PDE10A, TERF1, FER1L5, TAMM41, USP33, C12orf56, AKAP19, ARL10, SLC5A9, RP5-1198O20.5, LHFPL5, NBPF9, ZNF793, AKR7L, RP11-497H16.7, RPAP2, IRAK1BP1, HEMK1, CCDC38, CTD-2554C21.2, RASEF, LRRD1, PPHLN1, NEK5,
CFAP69, SPP2, ENPP7P8, FGF13, MMS22L, KCTD19, ERVW-1, RP11-484L7.1, CLLU1, KPNA5, CFL1P1, FAM228B, FRA10AC1, ZNF726, CYP3A5, RP11-1023L17.1, ABCB4, ZNF493, MSH5, POLR2J2, CCDC144BP, ZNF850, MPV17L, RP11-64D22.1, TMPRSS12,
ZBP1, ANGEL2, HIBCH, CYB5R4, UNC80, GTF2IP12, IBA57, ZNF26, RP11-504P24.3, EFCAB3, ZNF585A, GOLGA2P5, TMEM236, AP002962.1, HLA-DQA1, TRNT1, NXNL2, OAZ3, SZT2, CFAP74, DNTTIP2, ZKSCAN3, FAM221A, CRLF3, GABPB2,
MBD5, LCLAT1, ZSCAN30, SPATA6L, DNM1P51, FAM241A, CFAP251, ZNF619, IGFL2, DTWD1, ESR2, NFX1, CTCFL, C4orf17, TMEM213, GTSF1, ADAM32, AL365202.1, TTC34, CYP1A2, PGM5P2, ZNF429, ZNF562, RP11-646I6.3, ZNG1F,
ELAPOR1, ANKRD20A5P, PCDHA4, IZUMO1, DMAC2L, ZNF826P, DLEU1, TMC2, GPR137C, SAMD3, CMSS1, HSPBAP1, FNTA, FAM106A, MITD1, ALG9, PCDHB1, CTD-2206N4.4, ZNF506, PCDHGA8, ZNF430, TPH2, CIBAR2, FAM227A, ORC4,
AC007040.11, HTR3B, ALG11, QTRT2, GATAD1, C2orf81, RP11-536C10.3, INSL6, RHD, CFLAR, BIN2P1, DNAH12, STK31, RP11-226E21.4, AFG1L, C3orf62, SLC35E3, HNRNPA1P54, ZC3H12D, FRK, TET2, TAF8, SAYSD1, ZCCHC4, RNF115,
LRRC74B, TVP23A, ZNF829, AMD1P4, BMS1P4, RPL32P3, ZNF100, SLC35A3, DUSP19, ZC3H11D, GTF2IP20, PABPC1P11, HLA-L, HELB, FBXW12, CPN2, ARHGEF38, CECR7, FABP2, DNAH11, ADGRD1, REL, AGO2, EFCAB5, SFT2D2
